Organism: Homo sapiens
Source: Rat Genome Database disease ontology annotations
Evidence codes: IAGP association of genotype and phenotype

Genes annotated directly (1):
- CEP152 (centrosomal protein 152): IAGP from ClinVar; IAGP from OMIM; IAGP from ClinVar PMID:16199547; 5 more

Disease: Seckel syndrome 5
A Seckel syndrome that has material basis in homozygous or compound heterozygous mutation in the CEP152 gene on chromosome 15q21.
Identifier: DOID:0070012
Synonyms: SCKL5
Parent terms: is a Seckel syndrome
